# NKX2-1 (NK2 homeobox 1) (part 3 of 3)

Organism: Homo sapiens
Source: TFLink, small- and large-scale evidence

Targets, continued:
BIRC2, GPR160, YIF1B, BCKDHB, AAK1, CUEDC1, RAB25, FAM53C, TMEM234, MTFR1, SYNGR3, ZNF189, TOPBP1, TESK1, NSMCE1, NEK9, ZNF202, MON1A, ERLIN2, MAP1LC3A, EPB41L4A, ZCWPW1, ZNF565, ANKRD46, LGALS8,
ZNF564, FAM227B, RRM1, HECW1, KCTD7, COTL1, LOXL2, MCPH1, MED22, PCDH15, CTSA, POLR3B, CHN2, DDX49, GTF3C4, LPCAT2, FPR1, PLA2G6, SMG8, CEACAM19, CIAPIN1, PSMA2, FZD7, TOPORS, HAUS2,
PRKAB2, TOGARAM2, CLASP2, PRKAG2, SPECC1L, ATP5MF, CSNK1G2, RFX5, KCNA7, NT5C3A, AKR1B15, KLHL36, CLTRN, SERPIND1, DCAF10, TEX10, FGFBP3, TBC1D22A, LMO7, RASSF4, ARF3, ZKSCAN2, INTS7, SPCS3, SUN5,
ZNF501, MRPS10, CAPN8, RFK, RAD51AP1, HNRNPA0, LIPT2, UVSSA, MED13L, TCAF2C, SLC38A5, HGH1, R3HDM2, MEST, NDUFV2, FBXL17, MED19, MGST3, AKT3, CYFIP2, IQCK, SLC22A31, ANKRD49, AXDND1, TYSND1,
TMEM33, SIRT1, SLC25A23, WASF3, DNAL4, HAS3, FMNL2, ANAPC16, KPNB1, IVD, THOC5, MUC19, LZTS2, LASP1, PPP1R15B, TMEM154, RTEL1-TNFRSF6B, CTR9, FASTKD2, MITF, CYP2R1, MRPS33, FNDC3A, RPF2, PAGR1,
LRGUK, MSMO1, ABCB4, PRPF39, ERCC8, TRAPPC11, TRIM44, SMG6, PGM1, TYW5, PRKCZ, YTHDC2, LSG1, PSKH1, FAM91A1, MKRN1, NPAS1, HOXB6, TOMM6, RFWD3, VPS26C, STIM1, GLIPR1L2, PPP4R3A, CCNI2,
TUBA1A, PIK3CD, RPRD1B, UBALD1, PTGER1, RERE, GPR180, SLC27A5, UHRF2, TTI1, SOCS1, NDFIP2, DNAJC1, TTC19, DEPTOR, CRABP2, PRRT2, RBM42, ETFA, ANKRD39, MAGED1, ZNF354B, VPS45, SPATA12, USP25,
HMGN2, MAPK1, SETDB1, EGF, ENGASE, GTPBP1, CSRP1, GNE, CMPK1, RCCD1, GTF2A1, TMEM39B, UTP6, APBA3, SKP2, FNTA, FAM149B1, CDH1, APOBEC3H, ANXA1, ACTR2, CFAP70, HOMER1, CREBL2, TXNDC11,
MYL10, MAU2, KIF2A, HOXB3, AP3M2, RNF43, ITPR1, CDK12, LY6D, ZC3H10, LRRC37B, RPL18A, B9D1, SFTPD, PRELID2, PEX13, LSP1, SASS6, CCNF, HEPH, LPAR6, MTMR4, LIPA, SNAPC3, GALNS,
ZNF322, PAFAH1B3, CAB39, TRMT10C, TFB1M, POFUT4, MRPL32, SGPL1, SIL1, PLXDC1, EVPL, MTRR, HMBS, ZNF710, ACYP2, PPP4R3B, COQ3, RNF141, TRIM59, PCARE, ELF3, PRKCI, NME1, SLCO3A1, RAB4A,
BCL2L2, TP53INP2, ATG2A, DRC8, WRAP53, TRIM34, CCND1, RASAL2, CNTRL, CEACAM6, PLCD4, ZC2HC1A, FGFR1OP2, ITGA2, BLTP3A, TRIM24, KANSL3, MRFAP1, CCDC167, ZC3HC1, THRAP3, ZBTB7C, SLC30A6, ST6GALNAC3, NFATC1,
HSPA9, NDUFV3, P2RX5, EPC2, PRUNE1, FBXO38, PEMT, ALKBH1, NCKAP1, MORC4, MSL1, SMIM10L2B, PSMD9, ECE2, UQCRH, ZNF709, PPIL4, PBX1, TLCD2, MIX23, NHLRC3, INO80E, NUP62, MAPK8, IDO2,
CCDC15, RPS7, ZNF185, SLC4A7, GORASP2, TRMT44, TBC1D23, LIN7C, STK40, ZNF335, PTRH2, CLTC, LPIN3, UQCC5, ULBP1, RPTOR, KLHDC3, DPY19L3, PRKAR1A, RNF168, AP3S1, CRYZ, SMIM26, HOMER2, STT3A,
TOLLIP, PRRC2A, AMN1, NDUFA9, ALG10, BAIAP2L1, TTC7A, AKAP7, PHF5A, MALSU1, DCAKD, ALAD, DUSP4, FAF1, MRPL9, MRPL58, RPL18, LYRM4, DYSF, TMEM92, EDIL3, TICAM2, IBTK, YIPF6, SFTPB,
SNRPB, FUZ, ATG9A, LZIC, NRF1, FLNC, PAEP, TJAP1, MTSS2, PHF14, SPRED3, MED12L, DZANK1, ARHGAP15, ZNF256, SLC39A14, C9orf72, CCDC30, SLC39A10, FGF9, DPP4, CHMP7, HMGN1, HACD2, NTAN1,
IFT57, NEDD8, BNIP3, EIF4G2, MBD2, TAF9, SHROOM2, MPRIP, MET, EP400P1, MINDY1, TGFBR1, ADO, AZGP1, CYSLTR2, UBIAD1, FITM2, FAM184A, SLC39A2, MTTP, CLEC16A, NADK, PPFIA1, PLCG1, RAB40B,
METTL17, OPA3, KIFC3, B3GALT4, CRTAP, EXTL2, RARA, OOEP, DRC12, ELMOD3, ARG2, NXN, SERPINB1, OTUD6B, LHX1, UBE2A, CHD1, TUFT1, CAB39L, MPHOSPH8, DDB1, SLC25A51, EFL1, RASAL1, MTERF3,
PHTF2, PPM1D, UGGT2, CIPC, MST1R, TCN2, CFAP52, STARD4, SSBP1, SERTAD3, SP8, CTNS, LAT2, KIF1B, ZNF418, NKX2-8, AOAH, RAB20, RNF14, ZMYND12, BDNF, ANKDD1A, CIAO1, FBXO46, TNFRSF1A,
MED18, AHCYL1, SRP9, DGCR8, ZRANB2, ACTL10, CPEB4, TBCCD1, MYO5C, CCDC183, ASH2L, RUNDC3A, MUC21, HS6ST2, BCL3, RORC, ZNF398, SFSWAP, SLC22A23, LAMTOR5, POU2F3, MAGI1, EEA1, CCDC51, NRL,
SETD4, SLC17A7, HERPUD1, TMED8, CAP1, LIFR, DAP3, DNTTIP2, SLC4A1AP, SLFN5, IST1, CHAC2, ZIK1, ALK, PSMC5, ADCY9, FLNB, XPO1, SDF2, CEP164, LAMC1, CLSTN1, CSNK1A1, CKAP2L, LYLDT1,
PIN1, UBE2W, CGB2, BBOF1, SEZ6L2, C2orf76, CFAP210, ABCA7, CNIH2, FAAP100, GLTPD2, NOL9, ZNF771, MELTF, TLCD4, ACBD6, ZNF302, SH3KBP1, WDR5, CDK5RAP1, OTULINL, TRMT5, HRCT1, WDHD1, JUNB,
SRPK2, SLC30A1, SETD5, PNRC1, SMTN, COPS7B, XTBD1, EBF1, GPC5, TRPS1, PINLYP, SYT8, CD46, SP110, EIF4ENIF1, SMAD5, CEP78, HPDL, BECN1, TSFM, FAM237A, ZFR2, TULP2, TRIM29, AHNAK,
VAPB, DDX27, OSBPL11, NDUFAB1, PCYT2, CDKAL1, PPP4C, DIP2B, NAPEPLD, DENND2B, GOLGA3, KIZ, SSR2, SLC9A6, LIMCH1, CPSF6, NDUFAF5, DUSP12, SPEN, MAP3K11, EGLN2, DOCK7, NPAT, SAP130, PSMB4,
WDR11, GLYR1, ACBD5, CCNH, DNAJB11, NBR1, ELN, IGF2R, ELOF1, STON2, EHD4, JAKMIP1, FUCA1, CEP112, TMEM131L, TMEM39A, DNASE2, ZBTB2, FURIN, MPP3, RRP12, CNGA3, FOXA3, LY9, MGLL,
TMEM129, RPL37A, ZNF761, BLVRA, BRPF1, RFX7, LRRC28, DIS3, XRCC2, COPB2, TIE1, TMEM43, ZBTB32, RPIA, FOXK1, GRSF1, FDXR, CCAR1, FUT8, TNS2, SERF2, CNGA4, PCK2, ACADS, GPIHBP1,
TLE3, TTC27, SNX11, SPATS2, SH3BP5, PRPF4, NR2F2, SUPT5H, HNRNPL, USE1, IFT27, HCN1, HIP1, SLC12A2, CAP2, NDUFC2, USP32, PLAC1, FBRS, OR1A1, MCIDAS, CASP6, NDUFV1, PGD, NUDT1,
IFT140, C19orf25, AVL9, HOXC4, CD244, SHMT1, GNPDA1, TTC39C, ITGA3, HMOX2, B9D2, C4orf36, POLDIP3, PRORP, YOD1, UBTD1, C20orf96, ATAD3A, FTO, FBXO47, MRPL11, LMO3, INPP5K, GNAQ, TEX15,
FBXO9, COMT, NCOR2, TNFRSF18, TRIB1, ACP2, GSDMC, PACSIN1, SLC25A5, RAB5IF, CHAF1A, TGFBI, ATL2, RANBP2, TGOLN2, ESRP2, GRHL2, ARHGDIA, ERMP1, SYMPK, PCGF2, TMEM132A, FIP1L1, METAP1D, COBLL1,
DENND2D, VAPA, DCUN1D4, OTUB2, PLSCR1, ATP6V1A, CCNK, HLA-A, LRRC42, ZFP36L1, NPC2, AASDH, PLCXD1, TMBIM1, MLLT11, RP1, CSNK1D, RSRC1, UVRAG, ACER3, TRAJ7, YWHAH, AHSA1, VAMP7, LMCD1,
SLC71A2, NBEAL1, UFM1, SVIP, CST9, SHPRH, KDSR, LMBR1L, SLC4A5, NECTIN3, FBXO3, GPC6, CDK15, SNAPC5, LRRC27, NEDD4L, GAS2, TLK1, CCL15-CCL14, CDS2, MSL2, TIGD3, CIART, SHLD3, GKAP1,
GUF1, TEAD2, TBC1D15, STXBP6, TFPI, NECAB3, CHST15, RASA2, LIN28A, PPA2, KHDC4, SNAPIN, ZNF143, PSMB9, CCDC80, ORC4, ERGIC1, NUDT4B, SPOCD1, ERCC3, NARS2, XRCC1, TMEM45A, COL13A1, CFAP251,
USP9X, CDC42EP2, LEPROT, MSANTD3, SMURF2, RIOK2, CREBBP, UBR3, MACROD2, KLHL5, DCSTAMP, TRUB1, UQCRQ, LBHD1, NRM, CHRNA6, WDR75, DENND6A, PTPN13, ABT1, COX5A, TIAL1, SIRAL2, C5orf15, GPI,
MLXIP, SLCO4A1, BTBD10, HNRNPUL2-BSCL2, RNF4, ADGRB3, ELOC, IL5RA, TXNDC12, MRPL24, CXCR6, TBC1D14, NES, LRIF1, RAC2, TANGO6, RFC2, F5, GGN, SLC39A4, ATF3, ABCF2, UROS, TIAM2, NTHL1,
KCNC4, CNNM3, SLC39A7, CEP85, C1orf21, KDM5B, EEF2, SYNRG, NR1D2, PACSIN2, HPS3, INPP5A, SCP2, CCK, DCTN5, SRM, RIMS2, DCAF4, ZNF618, DHRS7B, CNIH3, ALDH16A1, INSM2, ABCC2, ZNF800,
FBN3, TTL, SREBF2, ADH7, HAUS5, H2AC7, MRPL12, RABL3, SRFBP1, ZNF197, ITGAV, S100A9, EFR3B, EDC3, ADAM17, ZNF584, ANKRD13A, ARID5A, DORIP1, TRIM21, NCAPD2, CIAO2A, TMEM221, SUMO2, ARHGEF37,
EID3, SHOC1, NWD1, GABPA, SNAP23, NUP58, NUFIP2, UBB, NFKBIZ, KCNH3, LGALS3BP, MMS22L, NCSTN, PNKP, SREK1IP1, BLOC1S1, VIPAS39, SLC19A3, PIP5KL1, PON3, OSCP1, CD164, GRIA4, ZNF461, LDB1,
FASTKD1, MUC22, ARHGAP45, TRMT1, ZSWIM6, ADHFE1, GDF3, TAF2, GOLGB1, TRIL, TUT4, VNN2, TECPR2, NOL12, TMCO4, ROBO1, SLX9, PLBD1, POLR2D, ELL, NDUFS8, SLC22A15, LRATD2, DENND1A, ZNF680,
ABL2, NEK2, WDR44, FOSL2, KLRC2, EDEM1, POLR2K, POLR3D, VCPIP1, MYL6, B2M, CYP26A1, PCNX3, URI1, MYLK3, OSGEP, NAT10, MMUT, OTOR, TRMT2B, CPA6, NAA38, ZNF2, ARAP1, MINDY2,
PGAM1, RAC3, CPS1, BCAS2, ING2, TMEM184C, SCARB1, TMEM11, RCL1, PRPS2, PGAP2, SLC7A6, CXCR1, PTPRE, IDE, RPA3, ATXN1, RABGAP1L, DHDDS, ERBB2, EZH2, ZNF768, ATXN7L3, ARL5A, COPS3,
RHPN2, CDK13, LYPD6, CDC5L, DDX41, VASP, GIT2, SEMA4A, ADGRB2, TXNRD3, RND3, MSL3, ABHD10, FCGR2A, SWAP70, JAML, VPS26A, SLC35B1, SATB2, RNF146, PCNA, RPL22, TOMM5, NSMCE2, ELAVL3,
FBXL5, SQOR, CHCHD4, EDEM3, ACADVL, LCA5, KPNA7, CPEB3, SOWAHC, KPNA2, DDX25, PDCD4, TTC17, POM121C, PLA2G2E, CLDN6, PRR16, SLC7A11, C1orf87, FAAP20, SGMS1, GCH1, IKZF2, PRSS51, DUSP1,
TRIM8, ESRP1, RPS27A, CYTH1, KLF7, TCF25, PRMT2IP, CLPP, NEBL, LEMD2, NFIA, BLNK, ZNF512, SLC25A36, ZNF587B, DOK1, POLR1C, TRBV30, ARL2-SNX15, ANKRD11, PARD3, LCP2, PLEKHG2, ZFAND3, DIAPH1,
GAB1, FKBP4, TOR1B, GPATCH2, ZSCAN10, STOM, COX20, LTN1, CLNS1A, RUBCN, CA1, CP, APLP1, UGCG, LMTK2, RHPN1, PCDHGA3, XPOT, TRIB2, TATDN1, DISP3, CCDC9B, ZNF148, GABARAP, HPS5,
TM2D2, TXNL1, CPED1, RPL17, MRPL51, RAB1A, PCDH1, HEBP2, CARS1, EVI2B, MRTFA, PHETA1, RAB11FIP5, PLBD2, RAB26, SLC30A5, MED4, ICE1, ZFP3, ZNF816, ZNF563, EFNA5, FAM228B, PSORS1C1, KIAA2013,
CRACDL, ZNF347, TPK1, CDC45, KLF8, RSU1, SERPINH1, ZBTB22, IL6, SDF2L1, RPL19, ACP6, AMIGO2, GASK1B, GAD1, VPS13D, ASXL1, BLCAP, SSUH2, C19orf38, HNRNPA3, SARS2, UBE2S, FZD3, BCL7B,
ACTMAP, ANP32A, GAR1, ZC3H13, PIK3C2G, ST6GALNAC4, ATG9B, IFNAR2, IARS1, SUFU, HNRNPLL, VTA1, KDM8, GCA, COMMD4, SPEF1, NSUN3, HLTF, LAMC2, C22orf46P, VCF2, RIC8B, RBPMS, ZCRB1, THOC2,
IDNK, SLC51B, PECR, HOXB9, ANG, SNRPG, MOB1B, TMEM63C, HEMK1, ZNF44, SH3RF2, MARVELD3, SCAPER, FAHD2A, TRAV12-1, AOPEP, HAL, PAIP2, SH3PXD2B, PCSK5, PSTK, TBC1D17, HDAC6, PPP1R3F, RALGPS1,
TLL2, DDHD2, USF1, LNX2, CBFA2T2, IKZF5, TRAPPC1, IPO7, ZNF704, RMDN1, DCANP1, FPR2, MTHFS, HMGN3, SRGAP3, B4GALT1, EXOG, TBC1D5, TRAJ10, QRICH1, ZNF703, HBP1, LMO4, POLK, KIAA0232,
RAD9B, SGK2, PLA2G4A, RAB3D, FOXP1, NEDD8-MDP1, WDR53, HMCES, CSF2, SFTPA1, CCDC57, ZNF616, TBL3, CHMP3, RINL, SLC25A17, STIM2, NAT1, YTHDF3, AFMID, TMEM52, SNTG1, UTP11, PDS5A, DHCR7,
PEAR1, PYGB, DNAJB4, ZNF792, SANBR, WDR35, HSD17B4, DYNC1I2, SAXO5, MTIF3, THG1L, GORASP1, DUS1L, ARFIP1, PLEKHA6, RBM3, PKN2, DPH5, ZNF607, TRAV41, ODAD3, PGAP1, FHOD1, STXBP4, PHF7,
LCMT2, ZNF609, SOCS2, IGDCC4, CARM1, EIF2S2, FZD2, AMN, CLTA, CXCL16, USP30, TMEM210, SPSB3, MEAK7, CETN2, BDP1, C7orf25, BMP1, MGAT2, BCAR1, C16orf86, CYP27A1, METTL9, FRG1, ZNF808,
KLHL17, TENT5B, SWSAP1, VPS37A, INO80, MRPS23, KCNIP4, SLTM, TAX1BP1, HCFC2, H2AZ2, ARID3B, MYO10, AP3S2, GMNN, MTHFD2L, DNAH11, UFC1, KRTAP3-1, CEBPA, FAM167A, CLCF1, ACTL6A, TMEM208, ST6GALNAC6,
WDR27, MIMS1, MED9, NKAIN2, E2F7, MRPS12, CTTN, PARP10, ZCCHC9, CDKN1B, VPS8, ZFP90, SCAF1, PSMB3, MVD, LRBA, CYB5R3, CEP20, EXOSC2, MPHOSPH9, HMGCS1, IQSEC2, MICAL3, TEFM, NAALADL2,
PTPRM, ZZEF1, RPL15, YIPF3, AKIRIN2, CTSL, RSPH14, ASB7, PPP1R12C, CFAP92, ERVK3-1, ANTXR1, DEPP1, KLHDC7A, DAAM1, CHURC1, NT5DC3, ENHO, PFN1, PRIMPOL, ART5, NHLRC1, ARHGAP18, ZNF799, CNOT3,
PSMD2, HAT1, FLCN, WDR54, TFAP2A, FXN, GGCT, WDPCP, EXD3, PPP1R1A, TRAM2, CPNE2, TRIM3, POLE4, ZNF221, ATRAID, EMC4, ABCF3, FMN2, CASP8, MRPS35, EXO1, AURKAIP1, TMCO1, NAPSA,
SMC6, GIPC1, RAPGEF2, SSB, FBXO2, TMEM14C, TRIM38, FOXR1, SPRR2D, AGTPBP1, GGT7, ARHGAP21, NUAK2, PRR14L, HNRNPDL, ZNF212, SZRD1, SPAG4, C3orf52, PHF6, CCT7, ZNF260, LY6K, KIF6, SPC25,
NOTCH2NLA, KCNIP2, HES7, RRP36, SCAI, ACTR3C, ERP29, EEF1AKMT1, LAMTOR1, POLE, GALK2, MRPL33, AP3D1, PHC2, ZNF321P, JADE2, SEC14L5, ADAM28, ANXA13, HPCAL1, VPS33A, INVS, KIF14, TOGARAM1, GPSM3,
EID2, ATP6V1G2-DDX39B, FLVCR1, EIF1, UTP18, PLEKHG5, TBC1D13, GRAMD2B, TLE4, FANCI, HIGD1A, CCDC163, RNF139, MICALL1, CACUL1, GABARAPL2, TRIM4, VPS33B, PRR13, ZNF432, KIAA1217, RDH13, IVL, CHMP2B, CNTD1,
FAM3A, RDH14, ITGA10, SKAP2, ZNF91, EIF3M, RRN3, SHB, PTK6, USB1, RIF1, TACC3, DCP1B, TSPAN10, ZBED5, STX5, TLN1, ATF1, VMP1, NDC1, HAGHL, THBS1, BCL11A, BCAM, TTF2,
SCNN1A, CXCR5, REXO4, EEF1E1-BLOC1S5, BBLN, PNN, ANKRD12, BATF2, TUBB, MICB, RECQL5, MRPS30, LXN, TMED2, DHRS3, RSL24D1, CHERP, PKIB, HSPBAP1, FAM161A, C1orf52, SUPT16H, ARID4B, MBP, RBM41,
MED6, ALOX5AP, PIGM, ICAM4, PCED1B, NUP88, CRLS1, TFAP4, C14orf119, RAD18, PROSER1, TM2D1, CAPZB, CASTOR2, CDK2, COPA, TRAT1, TTLL3, JUP, TPGS1, RBM20, UTP20, ATP6V1E2, HDAC9, WBP2NL,
WHAMM, MIEN1, LSM4, KHDRBS1, GPR108, CCNDBP1, KDF1, FERMT2, DYNC2I1, MSH5, C19orf48P, SNX17, FOXB1, CDC42BPA, ARID1B, NCAPG2, ZNF503, CACNA1D, FAM178B, CFAP119, DCUN1D5, RCN2, CAPRIN1, DIDO1, MCUB,
DIPK1A, L3MBTL3, DLST, CHFR, SHC4, MLIP, RAB11A, CARNMT1, MTX1, SGSM2, USP15, VPS72, TP53RK, CETN3, HOOK3, PDE10A, SAT1, PUM3, HSCB, WDR48, PSPH, ZDHHC16, FBXL12, WEE1, PPME1,
TMEM198, DRAM2, CASC3, CENPS-CORT, GALT, SPTLC2, TNRC6C, RBCK1, KHNYN, ANTXR2, SMARCE1, GPR87, UBE2M, DMAC2, TSC22D1, WWOX, ADAMTS3, RPUSD4, RPS6KB2, NMRK1, RIN2, IL15RA, MLEC, RBM15, AHR,
OXSR1, SEZ6, STRA6, KIAA0040, NFYA, FRAT2, COL23A1, BRMS1L, ESCO1, CIRBP, FAM76A, SRSF5, MAP3K3, NSG2, STAM, CENPA, ANKDD1B, SPEF2, PCNX4, MS4A14, PGBD4, RTTN, ZNF20, MYO19, TMED3,
ERV3-1, TMEM35B, ZNF581, TRIM47, SHROOM3, HEATR1, SNX2, DDX60, FZR1, ZNF155, CCNE2, ABCD4, UGDH, MDH2, UBE2R2, ZNF441, TREML4, TRMU, COPS5, TRIM41, LMTK1, SPMIP4, GXYLT2, DYNLL2, ATP9B,
LRRC71, ZSWIM9, PERCC1, PDZD2, GTF2H5, ACSM3, ANKMY2, LRRK1, SOX7, RNF220, ELP3, KLF4, SEMA5B, DDX23, ZNRF2, TOP2B, PARP12, TEDC2, BAALC, ARHGEF16, CHD2, LONP1, PFKFB4, CWC25, GRB14,
C1D, PCIF1, SLC6A6, PABPN1, CTNNBIP1, VMA21, SRSF11, SV2C, CDC42BPG, CCRL2, GPSM2, TECR, POLR2B, MRPL41, SERPINA3, ACAP3, EIF2B2, AAMP, TEX2, VDAC1, TMEM65, BDKRB1, SULT2B1, KLHL26, IL24,
CHD8, CCL27, ETFDH, DAB2IP, DGCR6L, ALKBH7, SLC4A8, RGMB, CRIP1, COQ10B, MMRN2, CCDC43, NUP37, CERS5, RAB22A, S100A10, ETFBKMT, EHBP1, GDNF, TMEM278, TRMT1L, TYW1B, MAST2, HDDC3, SPATS2L,
COIL, JADE1, SRI, BRD3OS, DDX21, NR1H2, SORBS2, UBQLN4, MED26, SS18L2, BPIFB1, CACNA1A, PHF8, RAET1E, BBOX1, PURG, CERT1, PRSS22, SCFD1, UPF2, EIF2B1, CTH, MSANTD4, SMC2, MPG,
MFSD12, DUSP10, AKR1E2, BORCS6, MNS1, EPB41L2, SKA2, HMGB1, CTNNA2, RHEX, CHML, RALGAPA1, FAM117B, PSMA5, PAFAH1B2, ABHD12, BCL2A1, CFL1, TMEM120B, OSR2, SERAC1, MYO18B, STRN4, CENPK, CDC14A,
FADS2, ZNF75A, RNF123, GRAMD1C, TMEM185B, KIF18B, ORC2, HIKESHI, ERICH1, CYP26C1, TET1, ISOC2, P2RY1, TTC21A, CARD10, FUBP1, HNRNPF, SLC35D1, ING3, NDUFA6, VAC14, TAPBP, MMACHC, ORMDL3, ARL15,
GALNT10, EIF2AK3, NAV2, LARP4, FAM9B, CXCR3, CDC20, INSIG2, LYRM1, ECHDC3, CCNB1IP1, SAP18, VEGFA, IRF2BP2, ANAPC15, NDUFB5, SLC16A13, JHY, PIM1, PTGES3, SDHB, CDCA5, STAP2, USF2, RAB34,
MC1R, RHBDF1, THOC6, DFFA, EARS2, UBAP1, ODR4, PYCR3, CC2D2B, KRT75, ATP5MJ, ASPSCR1, CSPP1, EML2, TARS1, PARP3, GHDC, CCNI, CKS2, GCN1, ADGRF2P, SH3RF1, FDPS, SLC25A3, SMIM1,
HIPK1, MYL12B, PTAR1, POLQ, TASOR, SOX12, REL, ZNF227, MMS19, NCALD, TMC7, ELL3, USP8, NUDCD2, ANKRD10, CTBP2, PPP2R3C, SLC44A1, PYCR2, IL6ST, GRM4, POLG, ZNF268, ARID4A, CASP9,
PATJ, TIMM21, ZNF28, SSH2, IKBIP, CCDC87, FAM120AOS, ZNF621, MAPK9, CGRRF1, ACVR1C, LMAN1L, POU2F2, RNASEK-C17orf49, NFKBIL1, CCL15, CNNM2, C1orf35, HRH1, HINT3, GABARAPL1, DTYMK, ZNF738, DLG2, TRAV2,
BORCS7-ASMT, SLC16A5, ZNF383, NCDN, SLC27A4, VAMP2, DECR1, IL4I1, YBX3, ALG5, LRRC23, IGLV9-49, ABCB11, RBMXL1, MICOS10, VWC2L, HSDL2, CBX4, SACK1A, PFDN6, PHYHIP, MAMSTR, ECT2, GID8, AIDA,
YY1, DYNC2I2, PPP2R1B, BMS1, WIZ, ZNF726, SLC25A44, ALS2, MIA2, GGA3, CNKSR1, MTA2, STX1A, C1QTNF6, HES1, EID1, MYDGF, BNIPL, STMP1, TRAF6, DCTN2, GBA2, STXBP5, PLAC8L1, WDR37,
OLR1, IMPDH1, SPIN4, EOLA2, SLC26A11, CDK5RAP2, GPR155, SH3PXD2A, EMC9, AHCY, CNOT12, KLHDC4, JMY, JCAD, TRIM28, BATF, PDHB, FARSA, CAPN12, RAD23B, THBD, HEMK2, HADHA, DCAF6, ZNF35,
TMEM179B, OTUD4, PIGC, APRT, CNOT9, BMP6, SLC12A9, TEP1, PIGN, MARCHF5, PPP1R14B, MEGF8, NEK4, KRT80, SCAMP5, CARS2, MRFAP1L1, TTC31, CNOT10, TRIM69, SHISA9, NELL2, SLC25A39, RPGRIP1L, CHCT1,
USP6NL, TRIM35, C8orf76, VEZT, LIMA1, MVB12B, TFPT, KRAS, XXYLT1, MTSS1, SH3BP1, BSG, EXOSC4, RPL17-C18orf32, NCKAP5L, TMEM135, ARL3, SEH1L, CFL2, TRAPPC14, CCDC191, PAK4, SYNE4, LSM10, METTL21A,
WDR62, SNRPA, ATP7A, LRRN4, PRMT7, TMEM272, ZNF354C, FOXG1, DTL, DTWD2, ADM2, GLRX5, DNMBP, NODAL, STAT1, TUBB3, ERBIN, ETV5, PI4K2A, ZNF114, CNPPD1, VNN3P, SESN1, IVNS1ABP, RSBN1L,
EXOC6B, CHRNA3, FCRL6, SHH, MSH2, LENG8, NPHS1, ENPP4, DNAJB14, TMEM214, ARHGEF2, PUS10, FGG, RGS2, APBB3, XPNPEP3, CHIC1, TDRD3, SRRM4, KLRC4-KLRK1, AMMECR1, TMOD4, THSD4, AFG3L2, GSDMD,
ANXA5, IQGAP2, C19orf44, ABCA5, ACTR6, VWA7, ZBED8L, ATP5F1B, PPP6R2, PIK3C2A, ANO3, SRBD1, NLE1, C1GALT1C1L, ZNF649, CTIF, CENPC, ZDHHC18, UTP3, DCTN1, CEP170, GOLM2, ERGIC2, TTC9B, ZNF552,
FAM216A, GPHRB, FAM222A, SMYD3, TENT4A, LARP1B, NDST3, MATR3, FAT4, MYL12A, GRK4, TNNT1, TMEM170B, MRPL34, TMEM123, ABITRAM, TMEM62, ATP2B1, USP3, TAF10, LDLR, SF3B2, PARN, TJP3, PCNX1,
ST3GAL1, TMOD2, RIOX2, RDH11, EME1, CFAP20DC, CSK, RNF207, FOLR1, ZNF346, ARHGAP11B, ZNF384, VIRMA, JAK1, STRADA, MPC2, PIGV, NCOA5, RYK, ZNF207, PRXL2A, ZNF438, NTMT1, SNAPC4, MGRN1,
ADCY3, HOXC10, PBX3, MBD4, RMND1, SLC36A4, TOMM22, TTC23, TRMT61B, ERP27, INTU, PNPLA8, TAF11, TK1, SLC2A10, ANLN, ENPP5, ZNF311, INO80B-WBP1, ZNF436, SELENBP1, EPHA4, TSPYL4, PATL2, ART4,
CCDC126, DHFR2, POLA2, FAM24B, CHEK1, MTMR14, DDX59, AARS2, TFF3, ORMDL1, TMUB2, UQCC2, ICAM3, DOT1L, RHBDD3, CTSH, PHYKPL, GDI1, RPA2, TAF1C, C17orf75, C5AR1, KCTD21, MFAP3, SMCR8,
MDP1, RAB33B, ZFP37, ARF4, ZNF320, CHORDC1, CCDC71L, CCDC121, PRKCH, MRPS7, PAPLN, H2AC12, TRAF3IP2, ID2, SDSL, FUT2, ERLN, PLEKHS1, SYCE3, MNAT1, MLLT1, BCDIN3D, CNOT8, ATP5MC3, SKA3,
MKNK2, MBLAC2, ZNF79, GNAS, EXOC3, MKLN1, ATP1B3, VPS11, MYG1, RPS14, SLC5A4, INO80C, SHBG, L3MBTL1, PRCC, C12orf43, RPL36AL, MRM1, GUCA2A, PIK3R3, GTF2E2, HSPH1, PLAAT3, MRPL39, CD300H,
MYNN, MFSD1, MINDY3, TTC13, PPP1R9B, FBLIM1, EIF2A, GATB, RHOG, SNX12, IFI16, TMEM106A, RABL2B, FOXA1, USP48, MAP1S, RNF19A, MTMR7, G6PC3, SPTSSB, PPRC1, CBR4, SLC9A8, WHR1, ANKRD40CL,
LAMA5, CENPW, VSNL1, NDE1, TTC24, MICU1, CLCN3, PCBP3, HDIP1, ZNF778, STXBP1, ETV4, CDHR3, CKS1B, ZNF174, ANKZF1, APOLD1, PCMTD1, ZNF587, EFCAB10, CCDC32, CRISPLD2, CCDC142, IGF2BP2, DGKE,
IL7, ZFHX2, PPM1H, LIAS, ZNF232, CDC34, ISM1, ELP5, RLF, TMSB10, PELO, ATF7, UTP23, RAB43, ATP5MC1, OSBPL8, IL17B, RIMOC1, RPL41, NDEL1, TSLIG2, LAMTOR2, SLC7A6OS, BRIP1, ZNF654,
IFRD2, UQCC6, CYFIP1, CHCHD10, CHMP2A, HLA-DOB, ELP1, EGLN3, SPAAR, SOS1, PFN3, TSLIG3A, ZNF615, GNAO1, ZNF576, MRPL45, AUP1, RPL4, SHCBP1, TCF7, RPL31, ADRM1, SOX6, PDSS2, RNF31,
FLYWCH2, GRAMD2A, ELAVL2, IMP4, EFR3A, LRP2BP, HHIP, HELB, LSM6, EHD2, HIRIP3, ABCB10, ATP2A3, NDST2, NXT1, CDC123, BBS4, CASK, ZNF622, MAF1, RPEL1, SEMA3B, CARD8, NIF3L1, GTF3C3,
NCOA1, POLD3, HNRNPD, KCTD11, CEP85L, SMU1, METTL2A, DUSP28, CNOT6, ASH1L, ZNF410, HLCS, APELA, UBA3, RFT1, LEF1, RARG, ALDH1A2, RPS23, ERF, QSOX2, ZNF646, ZNF408, GSAP, ARPC3,
GFAP, RNF170, SOX13, FAM110B, SHISA5, PDCD10, SLC6A9, TMEM116, FOXC1, ACTR1A, ZNF750, COMMD8, PIGW, BAP18, ECSIT, YJU2B, MIEF2, PTX3, CREBZF, DCTN4, RASGRF1, ANXA6, RASSF5, HEXA, NFATC3,
NR4A3, PYGL, FDXACB1, ZNF500, SLC25A29, RADIL, TANC1, DOCK10, EOGT, TMIE, PTMS, RIC8A, ARL6IP5, STX16, OXNAD1, SPART, UBE2J1, CCDC91, P2RY6, ZNF442, KRTAP2-4, DPP10, ARID5B, CBLL1, PIK3R4,
TOR1AIP1, METTL25B, EEF1AKMT2, UTS2B, CLCN2, STUB1, FLRT2, GLB1L, DUSP7, ATP5MC2, ZNF619, CHTF18, RTN4R, TMX1, ENSA, SMARCA2, EOLA1, COMMD1, RUNX2, MRRF, MAGI3, CNOT1, TSG101, PLD3, UPF1,
SDCBP, TPM4, DYRK1A, SVBP, MCM6, ARMC5, MYO1H, KPNA1, SH2D5, ACTL7A, GSPT1, WBP1L, ACD, TTC5, CCDC169, ATP8B2, RBM15B, PPCDC, PRKCSH, TSHZ1, TMEM143, PEX26, MFN2, FOXO3, GATA6,
MAMDC4, MTFP1, IL1RAPL2, CREM, KITLG, NOXA1, ANAPC1, SLC35G2, MUCL1, SETD2, NUDT16L1, PDLIM4, BNIP3L, ZNF195, TPX2, MED1, MRGBP, XKR4, B3GNT3, BTK, TAF8, WNT2B, PDZK1IP1, HDAC5, TGIF1,
ZNF160, LRRIQ3, BACE1, CCPG1, TYRO3, UAP1, GOLGA7B, FAM107B, ATP1A1, DGUOK, LMBRD1, VAV3, PRMT9, FLII, GSG1, CDK6, USP18, IL4R, KLC1, UBA1, PLAT, SLC11A2, TIPE2, ANKRD50, GPER1,
EYA1, MED30, GOSR1, BAHCC1, PBX2, METTL3, CYB5R2, PKD1L2, NQO1, XRCC3, BST2, DMTF1, PRPF38B, ETV1, KDM1B, FAR1, RCOR3, F13A1, GPATCH4, PRKACA, VPS28, TAF1, CNIH1, CPSF3, SDR39U1,
ZNF580, RASGEF1C, ANP32E, ANKRD13C-DT, USP40, LIMD1, PTGR3, ARL6IP6, UBP1, ZNF629, ATF7IP, SH2B1, THAP3, LRP1, SPIRE1, COX6C, SPATA6L, DAPK3, GRIN2C, VAX2, ZNF37A, EGLN1, NDUFAF1, CENPN, PSMB7,
UBXN1, DESI2, DLG4, GEMIN6, IL13RA1, MTURN, CAGE1, TIGD7, KPNA4, ANAPC5, CSF1, PWWP2A, FAM43A, SLC26A6, ARHGAP42, TEX47, RSF1, IER2, EIF4G3, ME1, THAP10, RAB7A, PRR5L, NRBF2, ZFHX3,
CAMK2N1, LSAMP, RTN4, WDR91, BAZ1B, ABCC3, PCBP2, RPRD1A, PAIP2B, NDUFA12, RBBP8, PPFIBP1, TMPRSS3, MIOS, MIR1915HG, EIF3F, CCDC59, KANSL1, BUB3, GJC3, KRT78, E2F2, KPNA6, PARD6A, PLCB4,
BAIAP3, TMEFF1, SCN9A, VCF1, SSPN, DNAJC16, JARID2, KDM6A, ENOX2, ZBTB18, FYB2, BCL2L1, TRAF3, DDX50, ADAM8, MATCAP2, ACAD9, OTUD7B, SLC25A11, GORAB, LRRC57, PAXBP1, RANBP10, TMC1, ATG16L2,
TIMM8A, SVIL, RALB, NHP2, EAPP, MYADM, BCAS3, BARD1, L3HYPDH, ZNF263, TIMCC, POU6F1, TGFBR2, DUOXA1, INKA2, MARS1, IL11RA, ANGEL2, RGS13, ST20, POLM, ARSJ, CLDN2, FAM162A, CT62,
PAM16, AGFG2, BRAP, BCAS1, OTUB1, RGS12, DTX3L, ZCCHC2, AIG1, COQ9, ANKS6, PLEKHF2, GPBP1L1, CALR3, KLHL41, CASZ1, ERRFI1, LAPTM4A, CCDC68, GPATCH8, BCAT2, TRPC4AP, PCYT1A, PRMT1, ANO1,
JTB, CSMD3, WSB1, CKB, KDM3B, SLC60A2, CNPY3, SLC9A1, CREG2, DDX46, MBTD1, METTL18, MPV17, GGCX, USP42, ORC6, EIF3G, BTBD16, FLAD1, CHD7, ZNF45, SLC12A6, TRIM25, TENT4B, DNM2,
UFD1, CYSRT1, L3MBTL2, SEC31A, RMI2, AQP5, TAGLN2, GRK6, EREG, KLF13, PACS1, NINJ2, SRP68, HBEGF, UBR5, FAM241A, SAMM50, PBRM1, SAMD12, PROB1, SLC39A1, ASB9, COL6A1, KIFC2, ZSCAN16,
GRIP2, APEH, TRIQK, PSAPL1, NR2C2, CAD, GUK1, ZNF385A, YTHDF2, MAPK13, GNL2, PTCD1, TRAF7, STARD9, ZNF579, EXOSC9, WARS1, YIF1A, PDP1, EPB41L3, TM7SF3, ZNF331, UBAP2, RNF145, FBXO45,
PPP5C, MTO1, RNMT, PDZD8, SPTB, PICALM, TGM7, CEP192, ARL6, ASPM, DPF2, ADCK5, LGALS3, GSTO2, SYNGR4, GART, ARL8B, SUSD1, C19orf81, ZMAT5, MSANTD2, LRRC34, POLR2L, ZNF846, MIPOL1,
CDIPT, ZMYM4, RPL6, DYNLRB1, BTN3A1, OGG1, ZBTB10, ERC2, MYO6, COL21A1, WFS1, CCT5, CPEB2, CORO1A, RHOQ, LAS1L, ZNF527, BICDL2, INSYN2B, RRAS2, MTRF1L, DDOST, UBE3C, RMND5B, LRRC20,
AVPI1, FBXO41, H2AC6, ANKRD54, BMAL2, RPS6KA6, WDR12, IPCEF1, CDC14B, MEF2B, HDAC4, KIF7, ST3GAL4, SUN1, CNTROB, SPIN2B, SLC1A5, NUP153, MRPL3, DCAF8, ADAM22, WDR45B, ZNF782, SLC9A7, HSP90AA1,
RRAGA, USP34, RCOR2, GYG1, NLRP14, CPVL, UBFD1, SNRPA1, RIPK1, RAPGEF6, RPL21, TIMM10, MEF2A, ARRDC2, ANKRD9, EFNA3, ARHGEF28, C2CD5, FBXW8, VEPH1, AMER1, IQUB, SAAL1, UBR2, KRABD5,
CCHCR1, RASSF1, IRAG1, FLNA, SCEL, HCAR1, NOMO1, HOOK1, EEF1AKMT3, NUP62CL, EPRS1, CEP152, GLE1, TMEM175, LEO1, RPS20, SLC25A35, ADIPOR2, AP1B1, SAMTOR, OCIAD2, ZKSCAN1, DPM3, CFAP206, NSD3,
HJV, PREPL, EMX1, SFXN2, GDPD1, CLN8, DARS2, KATNBL1, PLEKHG4, GDPGP1, TAF9B, THOC1, VAMP8, SDR16C5, MAMLD1, SEC16B, TRIP12, TMIGD3, ZBTB43, YLPM1, MLH1, NYNRIN, NSDHL, CEP44, DCST2,
P4HA1, ZNF682, FADD, CNGA1, SLC16A3, SIAH2, FIMP1, MAPDA, NLGN1, SCFD2, NHERF2, ABLIM2, TUBA1C, KEAP1, PDE4A, ATP5PF, PDCL, EP400, ZBTB20, PRKAB1, NOD1, PERM1, MARCHF2, ESAM, TSPAN12,
KLHL28, APAF1, TUBE1, RNASE11, ZNF672, ATP13A4, SEMA3G, VSIG1, SERTAD4, PHC3, MIB2, PLIN3, RPGRIP1, HACE1, TMCC3, RNLS, PLA2G2F, KCNAB2, CRLF3, DPP9, DEDD, INPP5B, TICRR, F11R, ARHGAP35,
NBAS, DCXR, FUS, ACTR5, SULF1, POLR2M, CCDC160, SYS1, SMIM13, TBX6, TAF1D, SERBP1, RAB35, CGN, ALAS1, KRTCAP2, SLC35E1, MORN5, ZNF276, SLC12A4, PANO1, RAB5A, WRN, FOCAD, SFPQ,
ERMAP, GANC, FAM229B, HS3ST3B1, MAML1, TLK2, MAP3K8, ATG4D, CD53, AMBRA1, ENTPD3, ZNF639, ANKRD34A, UBE2B, ATF6, KANK3, TLCD4-RWDD3, PDE4C, MTMR11, TMEM80, ACSL5, SLC25A38, MBD1, CCN2, ADM,
PRKCB, PAAF1, CCDC47, TUBGCP5, BMF, STOML1, DCP1A, PARPBP, MAT2B, CCM2L, SORBS3, TUBB4B, TXNDC9, AMDHD1, AQR, OPLAH, GTF2H3, CSF2RA, ZNF526, PDGFRA, SAPCD2, COMMD5, DNAJC12, KMT2A, ZNF511-PRAP1,
MT1B, PMVK, FRS2, PUS7L, ZNF333, NSUN4, SPPL3, SNUPN, CSF3, DNAH6, DDIT4, PAWR, KIFC1, SEMA3A, SNAPC2, PTPN12, UNC5CL, SYNJ1, NUF2, ACOT2, NXF1, ETF1, RFX3, ICE2, FKBP15,
ATPSCKMT, SLC35G5, EXOSC1, HMGXB4, ZNF280D, NRSN2, SLAIN2, DACT3, PPM1F, CIMIP6, RBAK-RBAKDN, TTC7B, CCDC85B, RHBDD2, PDRG1, ARRDC3, SHQ1, CEP120, MARCOL, CCNC, TIGAR, PMM1, VWA5B2, MORC3, ZDHHC24,
ADH5, RUFY3, RSPRY1, FUT1, HDDC2, PIM2, DNASE1L1, APEX1, WDR7, COX10, RPL10, BABAM1, WWTR1, HSD17B12, E2F6, ARHGEF17, MYSM1, MIIP, POLR3F, ITGA5, RPH3AL, VPS29, FOXJ1, CCDC69, YAF2,
U2AF2, ACTBL2, EXO5, GNAL, MRPS16, TARS2, SHANK2, IQGAP3, RBM25, DGKD, CEP55, LATS1, GNPNAT1, GTF2I, RNF41, IL23A, TCIRG1, CCR3, EFTUD2, FST, SCG5, STK31, ZFYVE1, IFT46, TEAD4,
SORL1, MRPL19, C1orf174, N4BP1, VPS50, TM4SF1, ALKBH3, PRRX1, EYS, MDS2, CWC27, TOM1L1, FBXO42, LNP1, FRY, SLC45A4, RPS6KC1, LGI4, DPH3, DDAH1, CYC1, FABP6, BCL9, RAB36, STMN2,
TNK2, HINFP, LIN37, MR1, FARP1, PRCP, FOXB2, TBC1D10A, PPP2R5B, ZNF84, SH2D6, TNFAIP1, ZBTB24, G2E3, UIMC1, WDR17, NCOA2, CSAD, CDH3, ELOVL6, CBX1, NSMF, ESYT1, C2CD4A
